hyphema
Mus musculus, Mouse Genome Informatics, Mammalian Phenotype annotations of single-gene genotypes

hemorrhage within the anterior chamber of the eye

Identifier: MP:0030933
Synonyms: hyphaema
Parent terms: is a eye hemorrhage

Genes whose perturbation gives this phenotype (1):
- Sh3pxd2b (SH3 and PX domains 2B): Sh3pxd2b<nee>/Sh3pxd2b<nee> PMID:21282566
